hsa-miR-1275
Homo sapiens, Harmonizome dataset TargetScan Predicted Conserved microRNA Targets

microRNA 1275. microRNAs (miRNAs) are short (20-24 nt) non-coding RNAs that are involved in post-transcriptional regulation of gene expression in multicellular organisms by affecting both the stability and translation of mRNAs. miRNAs are transcribed by RNA polymerase II as part of capped and polyadenylated primary transcripts (pri-miRNAs) that can be either protein-coding or non-coding. The primary transcript is cleaved by the Drosha ribonuclease III enzyme to produce an approximately 70-nt stem-loop precursor miRNA (pre-miRNA), which is further cleaved by the cytoplasmic Dicer ribonuclease to generate the mature miRNA and antisense miRNA star (miRNA*) products. The mature miRNA is incorporated into a RNA-induced silencing complex (RISC), which recognizes target mRNAs through imperfect base pairing with the miRNA and most commonly results in translational inhibition or destabilization of the target mRNA. The RefSeq represents the predicted microRNA stem-loop. [provided by RefSeq, Sep 2009] (NCBI Entrez Gene Database, 100302123)

Link: http://www.targetscan.org/cgi-bin/targetscan/vert_70/targetscan.cgi?mirg=hsa-miR-1275
Set type: microRNA
Association: target gene-microRNA associations predicted using conserved miRNA seed sequences
Measurement: association by computational motif search

Genes (116):
IGF1, ZFP36L2, ISL1, BSDC1, SPARC, SERBP1, SSX2IP, CASKIN2, GATAD2B, M6PR, SLC2A4RG, TRIM46, DESI2, C11orf42, ABCF3, PKNOX2, SLC2A3, ARID1A, NONO, AP2M1, LYNX1, AP1G1, RETREG3, CACNA2D2, CRTAP,
STK16, FKBP3, RASAL2, NFIX, NEUROG2, DCP1A, TCEANC2, FST, SLC11A1, SERTAD2, RERE, GDF6, MYH14, DCUN1D5, DUSP9, RBM23, LPCAT3, UBTF, CELF3, DTNB, STX1B, FOXO4, AMOTL1, ZBTB44, GPKOW,
BARHL2, TMEM63B, SRRM2, RND2, SFTA3, ORMDL3, SASH1, PPP2R1A, PPT2, GIT1, VAMP2, NR1D1, NEURL1B, FSCN3, LHX6, OSBPL7, USF2, PHC2, PDE1B, ELK1, C10orf71, CNIH2, KAT2A, AGAP2, FBXO24,
POLR2F, NCDN, GLP1R, MPZ, GDF11, SOX12, ATP1B2, DMWD, SKAP2, FOXP2, CACNG7, RHOF, DIP2B, URM1, PPP1R9B, MEX3A, SIAH3, POMT2, HMGA1, DHDDS, GRIN1, DAGLA, CAPN6, EPOP, PLPPR2,
SCNM1, TNFAIP8L2-SCNM1, KIFC2, FRAT1, PRCD, APBA1, MED29, NFYA, KMT2D, RGS6, RIMBP2, SYNGAP1, MN1, ELAVL3, CCDC97, PRELP
